Compound: PINATUZUMAB VEDOTIN
Species: Homo sapiens
Database: DGIdb

Targets (16):
- TUBB3 (tubulin beta 3 class III): inhibitor; ChEMBL
- TUBB1 (tubulin beta 1 class VI): inhibitor; ChEMBL
- TUBA3C (tubulin alpha 3c): inhibitor; ChEMBL
- TUBA4A (tubulin alpha 4a): inhibitor; ChEMBL
- TUBB (tubulin beta class I): inhibitor; ChEMBL
- TUBA3E (tubulin alpha 3e): inhibitor; ChEMBL
- TUBA1C (tubulin alpha 1c): inhibitor; ChEMBL
- TUBB6 (tubulin beta 6 class V): inhibitor; ChEMBL
- CD22 (CD22 molecule): binder; ChEMBL
- TUBB2B (tubulin beta 2B class IIb): inhibitor; ChEMBL
- TUBB8 (tubulin beta 8 class VIII): inhibitor; ChEMBL
- TUBB2A (tubulin beta 2A class IIa): inhibitor; ChEMBL
- TUBA1A (tubulin alpha 1a): inhibitor; ChEMBL
- TUBB4A (tubulin beta 4A class IVa): inhibitor; ChEMBL
- TUBA1B (tubulin alpha 1b): inhibitor; ChEMBL
- TUBB4B (tubulin beta 4B class IVb): inhibitor; ChEMBL
